# Golgi ribbon formation

Organism: Xenopus laevis
Source: Gene Ontology annotations
Aspect: biological process
Evidence codes: IEA electronic annotation; ISS sequence or structural similarity

The formation of a continuous ribbon of interconnected Golgi stacks of flat cisternae.

Genes annotated directly (3):
- prmt5.S (protein arginine methyltransferase 5 S homeolog): acts upstream of or within, ISS
- vamp4.L (vesicle associated membrane protein 4 L homeolog): acts upstream of or within, IEA
- vamp4.S (vesicle associated membrane protein 4 S homeolog): acts upstream of or within, IEA

Identifier: GO:0090161
Parent terms: is a Golgi organization
